Relations of Homo sapiens ZMYND19 in curated interaction databases, through Pathway Commons

ZMYND19 interacts with AARSD1 (IntAct/BioGRID) [PMID 32296183]; ACTMAP (IntAct/BioGRID) [PMID 32296183]; ADAMTS1 (BioGRID) [PMID 33961781]; ANKRD55 (IntAct/BioGRID) [PMID 32296183]; ARMC8 (IntAct/BioGRID) [PMID 27173435, 29911972, 33961781]; BMP1 (IntAct/BioGRID) [PMID 28514442, 33961781]; CBFA2T3 (BioGRID) [PMID 33961781]; CCDC120 (IntAct/BioGRID) [PMID 28514442, 33961781]; CCDC183 (IntAct/BioGRID) [PMID 26186194, 28514442, 33961781]; CCNI (IntAct/BioGRID) [PMID 32296183]; CDK5RAP1 (IntAct/BioGRID) [PMID 28514442, 33961781]; CEACAM6 (IntAct/BioGRID) [PMID 32296183]; CHRDL2 (BioGRID) [PMID 33961781]; COQ4 (BioGRID) [PMID 33961781]; CPSF6 (IntAct/BioGRID) [PMID 32296183]; CRIPTO (IntAct/BioGRID) [PMID 26186194, 28514442, 33961781]; CTNND2 (BioGRID) [PMID 33961781]; DTX3 (IntAct/BioGRID) [PMID 32296183]; EBI3 (BioGRID) [PMID 33961781]; ELAVL1 (BioGRID) [PMID 19322201]; ELOA2 (BioGRID) [PMID 33961781]; ENOX1 (IntAct/BioGRID) [PMID 25416956, 32296183]; FIP1L1 (IntAct/BioGRID) [PMID 25416956]; FNDC3B (IntAct/BioGRID) [PMID 32296183]; GABRA6 (IntAct/BioGRID) [PMID 28514442, 33961781].
ZMYND19 interacts with GAL (BioGRID) [PMID 33961781]; GAPDHS (IntAct/BioGRID) [PMID 32296183]; GCG (BioGRID) [PMID 33961781]; GDF15 (BioGRID) [PMID 33961781]; GGN (IntAct/BioGRID) [PMID 32296183]; GID4 (BioGRID) [PMID 34647674]; GID8 (BioGRID) [PMID 33961781]; GLIPR1L2 (IntAct/BioGRID) [PMID 26186194, 28514442, 33961781]; GMEB2 (IntAct/BioGRID) [PMID 32296183]; GNLY (BioGRID) [PMID 33961781]; GORASP2 (IntAct/BioGRID) [PMID 32296183]; GRB10 (IntAct/BioGRID) [PMID 32296183]; GREM2 (BioGRID) [PMID 33961781]; GSE1 (IntAct/BioGRID) [PMID 32296183]; GTF2F2 (IntAct/BioGRID) [PMID 32296183]; HACL1 (IntAct/BioGRID/HPRD) [PMID 16189514, 25416956, 32296183]; HLA-DPB1 (BioGRID) [PMID 33961781]; HOMEZ (BioGRID) [PMID 32296183]; HSPA4 (BioGRID) [PMID 16039987]; IKZF1 (IntAct/BioGRID) [PMID 28514442, 33961781]; IL17F (BioGRID) [PMID 33961781]; INCA1 (IntAct/BioGRID) [PMID 25416956]; INSL6 (IntAct/BioGRID) [PMID 28514442, 33961781]; KCTD13 (IntAct/BioGRID/HPRD) [PMID 16189514, 25416956, 32296183]; KCTD21 (IntAct/BioGRID) [PMID 32296183].
ZMYND19 interacts with KCTD6 (BioGRID) [PMID 33961781]; KRBA1 (IntAct/BioGRID) [PMID 28514442, 33961781]; LAD1 (BioGRID) [PMID 33961781]; LECT2 (BioGRID) [PMID 33961781]; LZTS1 (IntAct/BioGRID) [PMID 32296183]; LZTS2 (IntAct/BioGRID) [PMID 21516116, 25416956]; MALSU1 (BioGRID) [PMID 33961781]; MCHR1 (HPRD) [PMID 12208518]; MKLN1 (IntAct/BioGRID) [PMID 27173435, 33961781]; MLLT6 (IntAct/BioGRID) [PMID 32296183]; MRM2 (BioGRID) [PMID 33961781]; MRPL18 (BioGRID) [PMID 33961781]; MRPL4 (IntAct/BioGRID) [PMID 26186194, 28514442, 33961781]; MRPS24 (BioGRID) [PMID 33961781]; MRPS30 (IntAct/BioGRID) [PMID 26186194, 28514442, 33961781]; MYL10 (BioGRID) [PMID 33961781]; NAB2 (IntAct/BioGRID) [PMID 21516116, 25416956, 32296183]; NDUFS6 (IntAct/BioGRID) [PMID 28514442, 33961781]; NEU4 (IntAct/BioGRID) [PMID 28514442, 33961781]; NFATC1 (IntAct/BioGRID) [PMID 28514442, 33961781]; NMB (BioGRID) [PMID 33961781]; PIGT (IntAct/BioGRID) [PMID 28514442, 33961781]; PLEKHA6 (BioGRID) [PMID 33961781]; PNMA5 (IntAct/BioGRID) [PMID 25416956, 32296183]; PPP1R37 (BioGRID) [PMID 16189514].
ZMYND19 interacts with PRG2 (IntAct/BioGRID) [PMID 26186194, 28514442, 33961781]; PRG3 (IntAct/BioGRID) [PMID 28514442, 33961781]; PRKAB2 (IntAct/BioGRID) [PMID 32296183]; PRKAR1B (IntAct/BioGRID) [PMID 32296183]; PRMT5 (IntAct/BioGRID) [PMID 32296183]; PSMA1 (IntAct/BioGRID) [PMID 32296183]; PTGES3L-AARSD1 (IntAct/BioGRID) [PMID 32296183]; RANBP9 (IntAct/BioGRID) [PMID 27173435, 35833506]; RFX6 (IntAct/BioGRID) [PMID 32296183]; RMND5A (IntAct/BioGRID) [PMID 26186194, 28514442, 29911972, 33961781]; RPS6 (BioGRID) [PMID 16039987]; RPS8 (BioGRID) [PMID 16039987]; SAXO1 (IntAct/BioGRID) [PMID 25416956, 32296183]; SCN5A (IntAct/BioGRID) [PMID 32296183]; SELENOV (IntAct/BioGRID) [PMID 25416956, 32296183]; SFRP2 (BioGRID) [PMID 33961781]; SKI (BioGRID) [PMID 33961781]; SLCO1A2 (BioGRID) [PMID 28514442, 33961781]; SPAG11A (BioGRID) [PMID 33961781]; SPON1 (BioGRID) [PMID 33961781]; SS18L1 (IntAct/BioGRID) [PMID 32296183]; SUCLA2 (IntAct/BioGRID) [PMID 28514442, 33961781]; TBRG1 (IntAct/BioGRID) [PMID 32296183, 33961781]; TCEAL9 (BioGRID) [PMID 33961781]; TIGD5 (IntAct/BioGRID) [PMID 28514442, 33961781].
ZMYND19 interacts with TLE4 (IntAct/BioGRID) [PMID 28514442, 33961781]; TMEM70 (IntAct/BioGRID) [PMID 28514442, 33961781]; TMOD1 (BioGRID) [PMID 33961781]; TNFAIP1 (IntAct/BioGRID) [PMID 21516116, 32296183]; TNNT1 (IntAct/BioGRID/HPRD) [PMID 16189514]; TOLLIP (IntAct/BioGRID) [PMID 32296183]; TOX4 (IntAct/BioGRID) [PMID 25416956, 32296183]; TRIM27 (IntAct/BioGRID) [PMID 25416956]; TRIM45 (IntAct/BioGRID) [PMID 32296183]; TUBA1A (BioGRID) [PMID 16039987]; TUBB (BioGRID) [PMID 16039987]; WDR77 (BioGRID) [PMID 32296183]; WNT10A (BioGRID) [PMID 33961781]; ZBTB2 (IntAct/BioGRID) [PMID 32296183]; ZNG1A (IntAct/BioGRID) [PMID 32296183]; ZNG1C (IntAct/BioGRID) [PMID 32296183]; ZNG1E (IntAct/BioGRID) [PMID 32296183]; ZXDC (IntAct/BioGRID) [PMID 32296183].